# positive regulation of snRNA transcription by RNA polymerase II

Organism: Danio rerio
Source: Gene Ontology annotations
Aspect: biological process
Evidence codes: ISS sequence or structural similarity

Any process that activates or increases the frequency, rate or extent of snRNA transcription mediated by RNA polymerase II.

Genes annotated directly (3):
- larp7 (La ribonucleoprotein 7, transcriptional regulator): involved in, ISS
- mepcea (methylphosphate capping enzyme a): involved in, ISS
- myod1 (myogenic differentiation 1): involved in, ISS

Identifier: GO:1905382
Synonyms: positive regulation of snRNA transcription from Pol II promoter; positive regulation of snRNA transcription from RNA polymerase II promoter; up regulation of snRNA transcription from Pol II promoter; up regulation of snRNA transcription from RNA polymerase II promoter; up-regulation of snRNA transcription from Pol II promoter; up-regulation of snRNA transcription from RNA polymerase II promoter
Parent terms: is a positive regulation of transcription by RNA polymerase II; is a regulation of snRNA transcription by RNA polymerase II
Regulates: positively regulates snRNA transcription by RNA polymerase II
